Costello syndrome
Caenorhabditis elegans, Alliance of Genome Resources disease annotations

A RASopathy characterized by craniofacial dysmorphology, cardiac defects, mild mental retardation, and high birth weight followed by a failure to thrive and developmental delays.

Identifier: DOID:0050469
Synonyms: CSTLO; faciocutaneoskeletal syndrome; faciocutaneoskeletal syndromes; FCS syndrome; FCS syndromes
Parent terms: is a autosomal dominant disease; is a RASopathy; is a Multiple Abnormalities; is a Craniofacial Abnormalities
Evidence codes: IEA electronic annotation

Associated genes (2):
- let-60 (Ras protein let-60): implicated via orthology, IEA based on HRAS (Hsa), Hras (Mmu), RAS1 (Sce)
- ras-1 (R-RAS related): implicated via orthology, IEA based on RAS1 (Sce)
